# structural constituent of synapse (GO:0098918)

Organism: Mus musculus
Source: miEAA, GO Annotations indirect mature

microRNAs (6):
mmu-miR-149-5p, mmu-miR-34b-5p, mmu-miR-15a-5p, mmu-let-7b-5p, mmu-miR-7b-5p, mmu-miR-24-3p
